microRNA set: embryonic brain development (GO:1990403)
Species: Homo sapiens
Database: miEAA, GO Annotations indirect mature

microRNAs (113):
- hsa-let-7e-5p
- hsa-miR-100-5p
- hsa-miR-103a-3p
- hsa-miR-106a-5p
- hsa-miR-106b-5p
- hsa-miR-107
- hsa-miR-1206
- hsa-miR-1234-3p
- hsa-miR-125a-3p
- hsa-miR-1269b
- hsa-miR-1277-5p
- hsa-miR-150-5p
- hsa-miR-155-5p
- hsa-miR-15a-5p
- hsa-miR-15b-5p
- hsa-miR-16-5p
- hsa-miR-17-5p
- hsa-miR-186-3p
- hsa-miR-18a-3p
- hsa-miR-190a-3p
- hsa-miR-1913
- hsa-miR-195-5p
- hsa-miR-2052
- hsa-miR-20a-5p
- hsa-miR-20b-5p
- hsa-miR-2115-3p
- hsa-miR-218-2-3p
- hsa-miR-22-5p
- hsa-miR-2278
- hsa-miR-29b-1-5p
- hsa-miR-302a-3p
- hsa-miR-302b-3p
- hsa-miR-302c-3p
- hsa-miR-302d-3p
- hsa-miR-302e
- hsa-miR-3074-3p
- hsa-miR-3138
- hsa-miR-3161
- hsa-miR-3166
- hsa-miR-3176
- hsa-miR-320a-3p
- hsa-miR-324-3p
- hsa-miR-328-5p
- hsa-miR-331-3p
- hsa-miR-361-5p
- hsa-miR-372-3p
- hsa-miR-373-3p
- hsa-miR-3934-5p
- hsa-miR-3976
- hsa-miR-423-5p
- hsa-miR-424-5p
- hsa-miR-4252
- hsa-miR-4310
- hsa-miR-4468
- hsa-miR-4477a
- hsa-miR-449b-3p
- hsa-miR-4520-3p
- hsa-miR-4668-5p
- hsa-miR-4688
- hsa-miR-4691-3p
- hsa-miR-4707-3p
- hsa-miR-4708-5p
- hsa-miR-4710
- hsa-miR-4731-5p
- hsa-miR-4793-3p
- hsa-miR-486-3p
- hsa-miR-496
- hsa-miR-497-5p
- hsa-miR-5011-5p
- hsa-miR-504-5p
- hsa-miR-505-5p
- hsa-miR-508-5p
- hsa-miR-5089-5p
- hsa-miR-511-3p
- hsa-miR-512-3p
- hsa-miR-5186
- hsa-miR-519d-3p
- hsa-miR-520a-3p
- hsa-miR-520b-3p
- hsa-miR-520c-3p
- hsa-miR-520d-3p
- hsa-miR-520e-3p
- hsa-miR-520g-3p
- hsa-miR-520h
- hsa-miR-526b-3p
- hsa-miR-5584-5p
- hsa-miR-5589-5p
- hsa-miR-562
- hsa-miR-5689
- hsa-miR-584-5p
- hsa-miR-599
- hsa-miR-615-3p
- hsa-miR-619-5p
- hsa-miR-6501-3p
- hsa-miR-6506-5p
- hsa-miR-6516-3p
- hsa-miR-6743-5p
- hsa-miR-6778-3p
- hsa-miR-6838-5p
- hsa-miR-6873-5p
- hsa-miR-6885-5p
- hsa-miR-7107-5p
- hsa-miR-7157-5p
- hsa-miR-744-5p
- hsa-miR-758-5p
- hsa-miR-764
- hsa-miR-7703
- hsa-miR-7855-5p
- hsa-miR-8055
- hsa-miR-8071
- hsa-miR-92a-3p
- hsa-miR-92b-3p
- hsa-miR-93-5p
